Organism: Homo sapiens
Source: KEA3, Cheng.PPI library
Content: binding partners compiled by Cheng and colleagues

Interacting proteins (32):
MAP3K8 BLNK MAPK8 CFLAR TRIB1 MAP3K12 MAPK14 MAP3K2 MAP3K14 DUSP22 MAP3K11 MAPK12 PML ARRB2 MAP4K2 MAP3K4 MAPK8IP3 MAP3K5 MAP3K7 MAPK9 MAP3K10 FLNC NPHS1 ITCH AKT1
MAPK10 EFNA4 SIRT1 MAP3K1 ARRB1 RBBP8 SPAG9

Kinase: MAP2K4 (mitogen-activated protein kinase kinase 4)
